microRNA set: Radiculopathy
Species: Rattus norvegicus
Database: miEAA, MNDR precursor

microRNAs (28):
rno-mir-106b, rno-mir-137, rno-mir-142, rno-mir-144, rno-mir-146b, rno-mir-154, rno-mir-18a, rno-mir-199a, rno-mir-20b, rno-mir-21, rno-mir-23b, rno-mir-25, rno-mir-27a, rno-mir-291a, rno-mir-293, rno-mir-29a, rno-mir-31a, rno-mir-324, rno-mir-34a, rno-mir-34b, rno-mir-363, rno-mir-376b, rno-mir-433, rno-mir-451, rno-mir-466c,
rno-mir-496, rno-mir-501, rno-mir-672
